Organism: Homo sapiens
Source: DisGeNET, all sources
Class: Neoplastic Process

Score below 0.1, mostly text-mined (49):
- HPRT1 (hypoxanthine phosphoribosyltransferase 1)
- ESR1 (estrogen receptor 1)
- CTNNB1 (catenin beta 1)
- CYP2B6 (cytochrome P450 family 2 subfamily B member 6)
- CYP2C19 (cytochrome P450 family 2 subfamily C member 19)
- VEGFA (vascular endothelial growth factor A)
- ANXA6 (annexin A6)
- APOE (apolipoprotein E)
- CDH1 (cadherin 1)
- CDKN2A (cyclin dependent kinase inhibitor 2A)
- ERCC8 (ERCC excision repair 8, CSA ubiquitin ligase complex subunit)
- CSH1 (chorionic somatomammotropin hormone 1)
- CSH2 (chorionic somatomammotropin hormone 2)
- DDX5 (DEAD-box helicase 5)
- EPHX2 (epoxide hydrolase 2)
- FEN1 (flap structure-specific endonuclease 1)
- FUCA1 (alpha-L-fucosidase 1)
- CFH (complement factor H)
- HSPA9 (heat shock protein family A (Hsp70) member 9)
- HSP90AA1 (heat shock protein 90 alpha family class A member 1)
- IL4 (interleukin 4)
- IL6 (interleukin 6)
- IL17A (interleukin 17A)
- IRF1 (interferon regulatory factor 1)
- MT-CO2 (mitochondrially encoded cytochrome c oxidase II)
- MYC (MYC proto-oncogene, bHLH transcription factor)
- PCNA (proliferating cell nuclear antigen)
- SLC25A3 (solute carrier family 25 member 3)
- PRLR (prolactin receptor)
- PTGS2 (prostaglandin-endoperoxide synthase 2)
- CCL2 (C-C motif chemokine ligand 2)
- SNCG (synuclein gamma)
- PROM1 (prominin 1)
- MTA2 (metastasis associated 1 family member 2)
- PPIG (peptidylprolyl isomerase G)
- MERTK (MER proto-oncogene, tyrosine kinase)
- POSTN (periostin)
- KHDRBS1 (KH RNA binding domain containing, signal transduction associated 1)
- POLD3 (DNA polymerase delta 3, accessory subunit)
- DKK1 (dickkopf Wnt signaling pathway inhibitor 1)
- SMUG1 (single-strand-selective monofunctional uracil-DNA glycosylase 1)
- TLR7 (toll like receptor 7)
- GATAD2B (GATA zinc finger domain containing 2B)
- HDAC11 (histone deacetylase 11)
- NLRP3 (NLR family pyrin domain containing 3)
- IL34 (interleukin 34)
- MIR375 (microRNA 375)
- MTCO2P12 (MT-CO2 pseudogene 12)
- H3P10 (H3 histone pseudogene 10)

Disease: Lobular Neoplasia
UMLS: C0861352
